# Gm15408

Organism: Mus musculus
Source: miEAA, NPInter mature

microRNAs (18):
- mmu-miR-6361
- mmu-miR-449a-5p
- mmu-miR-1298-5p
- mmu-miR-449c-5p
- mmu-miR-202-5p
- mmu-miR-34b-5p
- mmu-miR-378a-3p
- mmu-miR-665-3p
- mmu-miR-34c-5p
- mmu-miR-1928
- mmu-miR-325-3p
- mmu-miR-362-5p
- mmu-miR-500-3p
- mmu-miR-107-3p
- mmu-miR-187-3p
- mmu-miR-330-5p
- mmu-miR-103-3p
- mmu-miR-449b
